GO term: cellular response to nitric oxide
Species: Sus scrofa
Database: Gene Ontology annotations
Description: Any process that results in a change in state or activity of a cell (in terms of movement, secretion, enzyme production, gene expression, etc.) as a result of a nitric oxide stimulus.
Identifier: GO:0071732
Parent terms: is a response to nitric oxide; is a cellular response to oxygen-containing compound; is a cellular response to reactive nitrogen species
Aspect: biological process
Evidence codes: IDA direct assay; IEA electronic annotation; ISS sequence or structural similarity

Genes annotated directly (3):
- AQP1 (aquaporin 1): involved in, IEA
- DPEP1 (dipeptidase 1): involved in, IDA PMID:11988094
- FOXO1 (forkhead box O1): involved in, ISS
